Organism: Homo sapiens
Source: Enrichr library Rare Diseases AutoRIF Gene Lists
Set type: genes associated with a disease
Resource: https://amp.pharm.mssm.edu/geneshot/

Genes (57):
- ABCA4 (ATP binding cassette subfamily A member 4)
- APOC2 (apolipoprotein C2)
- BMP4 (bone morphogenetic protein 4)
- C2 (complement C2)
- C2CD3 (C2 domain containing 3 centriole elongation regulator)
- CBS (cystathionine beta-synthase)
- CEACAM1 (CEA cell adhesion molecule 1)
- CPLANE1 (ciliogenesis and planar polarity effector complex subunit 1)
- CPO (carboxypeptidase O)
- CPQ (carboxypeptidase Q)
- CYP1A1 (cytochrome P450 family 1 subfamily A member 1)
- DDX59 (DEAD-box helicase 59)
- DMD (dystrophin)
- EGF (epidermal growth factor)
- EGFL6 (EGF like domain multiple 6)
- EPCAM (epithelial cell adhesion molecule)
- EPHX1 (epoxide hydrolase 1)
- F13A1 (coagulation factor XIII A chain)
- FGF13 (fibroblast growth factor 13)
- FGFR1 (fibroblast growth factor receptor 1)
- FGFR2 (fibroblast growth factor receptor 2)
- FOLH1 (folate hydrolase 1)
- FOXE1 (forkhead box E1)
- GAL (galanin and GMAP prepropeptide)
- GLI1 (GLI family zinc finger 1)
- GSDME (gasdermin E)
- GSTM1 (glutathione S-transferase mu 1)
- GSTT1 (glutathione S-transferase theta 1)
- IFT38 (intraflagellar transport 38)
- IFT88 (intraflagellar transport 88)
- IRF6 (interferon regulatory factor 6)
- JAG2 (jagged canonical Notch ligand 2)
- MAFB (MAF bZIP transcription factor B)
- MID1 (midline 1)
- MSX1 (msh homeobox 1)
- MTHFD1 (methylenetetrahydrofolate dehydrogenase, cyclohydrolase and formyltetrahydrofolate synthetase 1)
- MTHFR (methylenetetrahydrofolate reductase)
- MYOD1 (myogenic differentiation 1)
- OFD1 (OFD1 centriole and centriolar satellite protein)
- PAX7 (paired box 7)
- PKHD1 (PKHD1 ciliary IPT domain containing fibrocystin/polyductin)
- RUNX1 (RUNX family transcription factor 1)
- SAG (S-antigen visual arrestin)
- SCLT1 (sodium channel and clathrin linker 1)
- SELL (selectin L)
- SHH (sonic hedgehog signaling molecule)
- SOCS3 (suppressor of cytokine signaling 3)
- SOX2 (SRY-box transcription factor 2)
- SOX9 (SRY-box transcription factor 9)
- STAT3 (signal transducer and activator of transcription 3)
- SUMO1 (small ubiquitin like modifier 1)
- TFAP2A (transcription factor AP-2 alpha)
- TFAP2C (transcription factor AP-2 gamma)
- TGFA (transforming growth factor alpha)
- TGFB3 (transforming growth factor beta 3)
- TRPM2 (transient receptor potential cation channel subfamily M member 2)
- VAX1 (ventral anterior homeobox 1)

Gene set: Oral-facial cleft
